# phospholipase activity (GO:0004620)

Organism: Caenorhabditis elegans
Source: WormEnrichr library GO Molecular Function AutoRIF Predicted zscore
Set type: genes predicted for the term from their co-expression with genes already linked to it

Genes (200):
dmsr-1 sem-4 dyc-1 sma-9 ras-1 dlk-1 soc-2 ceh-18 rskn-2 hif-1 mpz-1 acy-3 scpl-1 nhr-88 unc-2 lin-14 acy-1 gbb-1 marc-5 akap-1 ipla-7 rgs-6 mef-2 dkf-2 unc-43
tps-1 dop-5 gem-1 rpy-1 unc-36 unc-80 T23F2.2 gcy-28 inx-1 F28E10.1 T13H5.1 dop-2 unc-10 T19D12.6 let-23 dyn-1 F32B5.6 ncx-4 nhr-14 cpna-5 slo-1 rbc-1 nhr-1 hda-4 shl-1
pkc-1 plc-1 ist-1 unc-1 egl-10 cca-1 F21D12.3 bar-1 lin-2 unc-16 slo-2 ncx-2 cest-26 mca-3 ccch-1 unc-18 pitp-1 tag-180 DH11.5 pde-1 nkb-3 unc-53 nep-11 F28C1.3 frm-1
atln-2 mlk-1 unc-83 unc-13 egl-8 egl-44 dgk-5 hir-1 mfsd-6 gpcp-1 wdr-62 unc-79 jnk-1 wdfy-3 aex-3 rig-6 qui-1 clip-1 C14A4.12 ZC581.9 abts-3 F07H5.4 acs-17 lev-10 mig-39
T01E8.1 spv-1 lgc-50 twk-7 twk-8 nrx-1 pes-7 zfh-2 aat-5 par-1 mrp-1 gar-2 tpa-1 hlh-30 azin-1 Y43E12A.2 vhp-1 kin-2 unc-9 unc-82 cccp-1 frm-3 lfi-1 rbf-1 jph-1
sesn-1 trk-1 nep-2 C34F6.10 C26D10.6 catp-7 egl-15 unc-104 exc-5 egl-19 lgc-39 unc-41 F46G10.2 lec-3 ace-2 ncr-1 kin-36 tom-1 avr-14 K03A11.5 rpm-1 unc-7 unc-103 kin-1 nep-26
unc-73 unc-49 unc-14 ccb-1 ckr-2 pef-1 ppm-2 F10E7.9 npr-28 K02A6.3 T12A7.2 acy-4 bam-2 fbxl-1 unk-1 sipa-1 cla-1 dgk-1 ampd-1 mca-2 ncs-2 mgl-2 nhx-4 trak-1 pde-6
camt-1 K05F1.6 lin-59 sma-10 pdfr-1 ilcr-1 tat-2 F32B5.7 nep-21 nfki-1 unc-68 saeg-1 lim-9 kin-29 tax-6 avr-15 klp-4 daf-5 hlh-11 crim-1 gar-1 lin-18 kcc-2 pde-4 C44H9.5
